positive regulation of skeletal muscle tissue growth
Mus musculus, Gene Ontology annotations

Any process that activates, maintains or increases the rate of skeletal muscle growth.

Identifier: GO:0048633
Synonyms: up regulation of skeletal muscle growth; up-regulation of skeletal muscle growth; upregulation of skeletal muscle growth
Parent terms: is a regulation of skeletal muscle tissue growth; is a positive regulation of developmental growth; is a positive regulation of skeletal muscle tissue development
Regulates: positively regulates skeletal muscle tissue growth
Aspect: biological process
Evidence codes: IMP mutant phenotype; ISO sequence orthology

Genes annotated directly (6):
- Adrb2 (adrenergic receptor, beta 2): involved in, ISO
- Dll1 (delta like canonical Notch ligand 1): involved in, IMP PMID:25220152
- Rps6kb1 (ribosomal protein S6 kinase B1): involved in, ISO
- Actn3 (actinin alpha 3): involved in, IMP PMID:18178581; IMP PMID:24234654
- Igf2 (insulin-like growth factor 2): involved in, IMP PMID:29440408
- Mtm1 (X-linked myotubular myopathy gene 1): acts upstream of or within, IMP (occurs in skeletal muscle tissue; positively regulates skeletal muscle tissue growth) PMID:23695157
